# regulation of carbohydrate utilization

Organism: Candida albicans SC5314
Source: Gene Ontology annotations
Aspect: biological process
Evidence codes: IMP mutant phenotype

Any process that modulates the frequency, rate or extent of carbohydrate utilization.

Genes annotated directly (2):
- RON1: acts upstream of or within, IMP PMID:28348062
- NGS1 (Ngs1p): acts upstream of or within, IMP PMID:28348062

Identifier: GO:0043610
Parent terms: is a regulation of response to nutrient levels
Regulates: regulates carbohydrate utilization
